MYC MELCELLLINE MM9
Mus musculus (genes given as human orthologs), ChEA3, ENCODE ChIP-seq library

Content: genes bound by the factor in one ENCODE ChIP-seq experiment

Putative targets (1731):
MCEE, UTP4, HSF1, MED17, TMED10, SLTM, RBCK1, JTB, CCDC126, ARIH2, GTF2H1, U2AF1, PDRG1, RAB5A, TSPYL3, ARSK, NOP10, SLC46A1, MBTPS2, FADS6, DCTPP1, HSPBP1, PCBD2, GPR180, MRPS27,
IFT140, RPL7L1, DNPH1, NME2, EIF2S1, PTPDC1, PPP4R3B, SHMT1, CEP192, FANCF, METTL17, TIMM10, TMEM205, WDR55, SLC52A2, EIF3G, RPL34, TRIM65, RPL29, EIF6, MTMR6, RPL39, WDR4, SEPTIN2, COA8,
ENY2, NDUFA1, GEMIN4, RSAD1, AURKAIP1, MAP2K6, CYB5B, TRIT1, PRPSAP1, ESRRA, IMPDH1, PDXK, COX16, NAT10, ZC3H13, CRLS1, IFRD2, DGUOK, THOC6, PUS7L, SNRPA, AP2M1, UQCC5, ALG13, VMA21,
CEP63, RHOBTB2, ABCC4, MAFK, DMAC2, ENTPD6, TTC16, FUBP1, VARS2, TMEM147, TMEM69, MTFP1, RRP9, TMUB1, AASDH, L2HGDH, MRI1, CCDC167, DTD1, IDH3G, ETV4, POP1, EIF2S2, COG5, MIGA2,
RPL6, XRCC6, SNHG9, ATP6V0C, GLO1, HNRNPDL, HEATR1, LMF1, MRPL50, REXO4, RRS1, RPS21, RIOK1, SLC51A, NUP42, POLR2H, MRPS18A, RNF40, ZC3H6, CMSS1, HDAC10, PISD, PIF1, SNAPIN, RPL36,
CANX, MPC1, ATRIP, DDX42, NAA16, MAP1S, PYCR3, MRPL20, WDR13, SNX11, PLA2G12A, SFXN1, EIF4E, EIF3D, UQCC2, SNORD43, CNBP, CCND3, ISG20L2, PRODH, RPL37, CABIN1, CUTA, USP4, PRSS41,
CRLF3, TMEM234, RBM3, RPL11, LAMTOR4, CLN5, COP1, SCRN2, RRP36, COIL, INTS4, BHLHE40, LRRC73, AIFM1, MAK16, SURF2, SLIRP, EIF4H, NRROS, ZBTB44, GRPEL2, CRYL1, MPDU1, ABCB6, MRM1,
AMD1P2, USPL1, TDP1, ZDHHC3, CHD1L, NPRL2, ECE2, INTS2, DCPS, MEIOB, TARDBP, ZBTB6, CCDC159, NEURL4, SPPL2B, NME4, ABCE1, PLEKHJ1, DTYMK, BOLA1, PTRH2, TOR1B, SEC24C, ARV1, DHRS7B,
CCDC86, ELOVL5, DTL, ELOB, NUDT5, WAS, MCM8, CSNK2A1, OXLD1, MTX3, CLNS1A, RRP12, PIH1D2, NAA10, ODAD4, VCPKMT, TUBD1, PSMD7, TSR2, PHETA2, SAFB, NMD3, PUS3, ABCA3, PANK1,
WDR24, ACSF2, ESPL1, NDUFV2, WDR25, UBA1, WIPF2, PGGHG, SNORA44, JAGN1, TMEM186, KAT14, EEF1A1, E4F1, GRWD1, VDAC1, TAF4B, UBOX5, PSAT1, DDX27, IARS2, DCUN1D5, BCS1L, ATF7, TIMCC,
SLC25A16, NOL11, CMTR2, MSL3, RALBP1, SRPK1, CKS2, PPCDC, NSUN2, NFE2L1, RPPH1, NDUFA3, AFG2A, NTPCR, FDX2, SMNDC1, GALNT11, FARSA, NUCLEOLIN, DPP8, CFDP1, SND1, UBE2Q1, HIGD2A, ADPGK,
FNTA, GEMIN5, ABCC10, CDH15, SRRT, NR2C2AP, NUDT8, HCFC1R1, ATIC, WDR75, ELP1, SCAP, DPAGT1, SHQ1, EIF3H, MANBAL, PUM2, TEF, DHX9, VPS8, CDCA2, ATXN7L2, ARRB2, SSU72, KHDRBS1,
CUL7, CHTF8, MTOR, BNIP1, PKD1L3, RPL18A, GNPAT, SAPCD1, AP1S3, THRAP3, PRMT3, TRIM11, JPT2, ORC2, EEF1B2, FAM185A, PIGW, YRDC, COMT, AMD1, CARM1, EIF3K, MSANTD2, SLC25A53, ATP6V1G2,
DHODH, PIBF1, FARS2, RPL23A, RAD51AP1, NT5C, MIDEAS, NDUFA7, STAT3, NOP2, MAD2L1, HMG20A, NEK11, PDCD11, IFT38, NOLC1, SNORA21, FNBP4, ATP6AP1, CLK2, DKC1, USE1, RPL36AL, SENP2, EAF1,
METTL4, CLINT1, BRAT1, RIOX2, SLC25A26, RPS13, SAC3D1, NOP56, TRIM28, SKIC3, MRPL18, SLC25A29, RPS28, HYOU1, RANGAP1, XRCC4, SNORD55, TIMM44, PTRH1, SNX18, TMPPE, RPL9, RBM25, MRPL43, IPO7,
SSB, SAMM50, B3GALT4, RUVBL2, MBD3, ZBTB9, DYM, AATF, MTREX, SRRM2, KAT2A, NASP, LMAN2, RACK1, NARS2, ALG3, DIABLO, TBC1D25, UBXN11, BMS1, CCT7, CDK5RAP3, EIF1AX, RPUSD2, TMEM11,
PGRMC2, WDR36, SLC25A44, DDX51, GDF9, TSR1, PACC1, FBL, BAZ1A, SUZ12, GET1, VMP1, PDSS1, RIOK2, SLC9A8, NCBP2, MNT, TFB2M, PPIL1, ZCCHC7, COX7B, SNRPD3, ADK, NUDT9, TOP1,
CCDC9, DPH2, MRPL16, ELP2, SLC25A32, MTHFD1, ENOPH1, ZBTB49, LONP1, PUS1, HEMK2, PFDN6, PAK6, TMED1, IFT20, SRM, PIM3, MGAT2, MT2A, MRPS30, ATAD3A, TAF8, WARS1, LUC7L3, TVP23B,
PSMB8, RARS1, SDAD1, GUK1, HSPA9, MAP7, LARS1, EMC4, ELAC2, MIF, TCEANC, RUVBL1, WARS2, MTG1, EIF1, ADAT1, BRCA2, MRPL1, MIR484, ENO1, GNL2, ANKLE1, HTATSF1, TXNDC9, TCP1,
MAP3K10, DMAC2L, TMEM169, ARL6IP6, EIF3B, RBKS, PPIL3, AHSA1, RCHY1, NCKAP5L, SMC1A, SMG5, GDPD1, CCDC25, UTP20, SWI5, SLC25A21, TRAPPC10, SUGT1, RPS25, PSPH, CHERP, XPO4, FTSJ1, SRSF6,
TRMT1, DHX16, TARS2, SRRM1, RNASEH2B, PMS2, PSMA4, ATP6V1F, CAND1, AMPD2, SF3B4, DDX39B, ECD, HDGF, HEXA, JPX, SCAF8, FTSJ3, SH3BGRL, SLC35H1, DUSP1, RANGRF, ALG9, FBXW2, SLC10A3,
PDIA2, SLC1A4, TMEM33, TRMT61A, CAD, GSTCD, RPS11, ARHGAP11A, SLC39A6, ATP5MG, ZC3H8, SNORD65, CDK20, RIC8B, COPS7A, PWP2, TBC1D15, HNRNPC, TRMT10C, TDRD9, NMRK1, PIGG, SMCR8, NEK4, HSP90AB1,
RCSD1, RPL15, POLRMT, NUP155, METTL16, DNAJB4, CLUH, WDR70, TKT, ABCD3, SENP1, SRSF11, BUB1B, AMMECR1L, PATZ1, TAMM41, GALK1, DNASE1L1, ACAP3, KDM5C, MITF, ARMC9, OGT, DHX29, CDC37,
AARSD1, LSM4, LAP3, BCL7B, TIAL1, KARS1, PRMT7, JMJD6, OTUB1, NEDD8, KDM5A, ARAF, IFI35, CCDC137, MRPL19, YARS2, MTFMT, PTCD3, EEF2, AQP8, ATMIN, KRTCAP2, NAGPA, POLR2L, GATA1,
GTF2F1, TWNK, RAN, SKIC8, DNAJC1, LACTB2, B3GNT2, ST6GALNAC4, PSMD9, LYRM7, ATP5F1A, CTSC, LYRM4, PCYOX1, SUPV3L1, GNB1L, PMF1, EXOSC2, TRIP13, EZR, AKAP8, RCL1, PAXBP1, PITRM1, TOP3A,
ATF6, DR1, WDR74, RPL32, PUSL1, NRAS, CDCA7L, SLC7A6OS, VPS16, GTPBP4, TDRD3, MFSD2A, TSPAN4, AGPAT5, NDUFB11, ABHD14A, ICAM2, SCFD2, RHBDD3, MACROD1, ATR, RBM4, SLC52A3, MGA, PTER,
MIR301B, POLA2, CKS1B, MRPL54, ANAPC15, COMMD5, NUFIP1, PBDC1, TBC1D17, MARS1, ATPAF2, CREG1, NAP1L1, URGCP, CYP2U1, NOL8, NOL9, SMYD5, SMG9, ABL2, PINX1, TSACC, RPL19, SLC38A9, ERCC8,
CSTF2, LSM2, EEF1E1, GMIP, SRSF7, MZT1, RPL27, PPAT, SRBD1, FASTKD3, NFYA, SCAMP4, CALR3, HEXD, MBTD1, CEBPZ, MARS2, SLC30A5, COX20, CRYZL1, UBL7, IPO4, TMEM41A, MRPL22, RPUSD4,
LYAR, MINPP1, SLC12A9, CNOT4, HSPG2, ATPSCKMT, ASTE1, TNRC6C, AKAP8L, DTWD1, PSMG4, POMP, RPS6KA4, ATM, CHST12, MYO19, NUP85, POP7, SHCBP1L, U2AF2, PTPRS, PARP6, PLCL2, CPOX, DHPS,
ANAPC13, LMNA, SLC39A11, TMA16, KRR1, NLE1, RPL10, RPS5, TNPO3, YIPF3, LIAS, TERF2IP, WDR81, PHOSPHO1, KTI12, ACAD11, MARF1, TRIM39, DDOST, FN3KRP, PER2, VMA12, DIS3, RMND5B, DNAAF10,
TSFM, CHCHD4, CHST11, SNRPE, FARSB, NSA2, TRAPPC4, GSTO1, SLC25A45, E2F3, PEG13, GLB1, RFC1, MCCC2, DCAF17, POLR3D, ANAPC5, SLC35A4, ADAMTS17, PRDM4, UTP6, HSPBAP1, SETDB1, NCAPH, GSPT1,
TOMM6, ARHGAP30, CATSPER2, NOP53, UNK, BLOC1S3, UBE2L3, ROMO1, SNORA7A, NUDCD3, KDM8, HSPA8, ANKRD10, FBXL6, USP10, RPL36A, FASN, UBE2C, OSGEP, FKBP4, ATP6V0E1, CETN3, PABIR2, ZFR2, SLC5A6,
PARP1, GPANK1, NDUFAF2, MAPK8IP3, BRD9, TRMT6, CAPN10, PTPN2, NUBP2, SAP30, FAM151B, TPI1, TRIM16, UTP23, AK3, ORC5, RPL13, METTL8, ZBED6, PRELID2, MPHOSPH10, FKBP5, GRHL1, MRPS9, TRMT61B,
PFKP, ENTPD4, TERC, ST13, PRMT1, MITD1, LDHA, APEX1, SLC39A9, GOLGA2, NDUFAF5, ATP5MC1, GTF2IRD2, RPL18, G6PC3, ACTR8, POLR1E, CCDC47, ETF1, MRPL23, DPH7, TMEM120B, LRPPRC, TAF1C, ABHD11,
RDH11, TIMM17B, ASPSCR1, DLG1, DDX3Y, MIS18BP1, SPATS2, CBX5, NXT1, SNRNP35, RNF121, HSD17B10, MAX, PRR3, ATXN2, SNHG10, SEH1L, METTL1, RAD51B, NUDCD2, EXOSC7, ECI1, UBAP2, EIF2B5, SLC39A14,
SHC1, TCERG1, GNS, EARS2, SAE1, RPL7, MRPS35, IMPDH2, GAR1, DOK2, RNF166, CWC22, ZFP36L1, CYP20A1, WDR89, SGF29, HDLBP, MRPL52, BAG5, PRADC1, SECISBP2, TM9SF4, RRN3, TBCC, PIK3C3,
MIIP, NDUFAF7, NIFK, NFIC, CENPP, BOP1, PABPC1, TNPO2, DKKL1, ATRX, DET1, HSPA14, ART4, PAPOLA, STUB1, RIDA, CCNB1, CCDC134, NUP93, GTF2H4, TAFAZZIN, PDIA3, KLF7, LY96, D2HGDH,
VARS1, CNOT8, DPH1, PDCD2, THAP6, EIF4E2, LRRC40, HM13, FDXACB1, TREML2, LSG1, SMARCA4, TSLIG3A, WDR3, UPRT, HYPK, OBI1, TIMM21, MSTO1, MRPS17, RPLP0, TAF12, THG1L, POLD2, LRRC45,
BORA, TRMT112, DPH6, JMJD8, TATDN2, CSNK2B, UBA5, RLIM, TPP2, SIL1, ABRAXAS1, FAF1, VEGFA, UQCRQ, MECR, EEF1D, PSME3, CCT5, SPHK2, TMEM97, QTGAL, SNRPG, COX5A, CDC123, POLR3B,
EXOSC1, UXT, ZC3H11A, U2SURP, TCAM1P, ABHD16A, WDR38, NMT2, NFS1, SUCLG1, RWDD1, ESF1, RARA, SEPHS2, CREB1, ZER1, ZPBP, CDKL3, FBXL12, TTC13, CHCHD1, KCTD13, KLHDC4, UTP18, TNFAIP1,
REEP6, POLR3G, AK2, LNX2, DDX56, EMILIN2, ARHGDIG, AFG3L2, CCT3, HNRNPA1, PEX12, SEPTIN1, METTL3, GOT1, PPID, EGLN2, SURF1, PDIA4, UBL4A, POLH, ANGPTL4, TRPC2, CCNL2, ADAT3, IRAG2,
CSTF1, EMC1, PER1, SAFB2, SLC30A7, MRPS16, COG8, CR1L, DDX54, TXNRD2, THUMPD1, PSEN1, ATG5, DCP2, OSBPL2, SLC30A6, ARSG, RNF138, LAMTOR1, PBK, UQCC1, KPNA1, STC2, MED11, KIFC1,
UTP15, FOXRED1, TTC33, KIF11, MTRR, MAEA, MCTS1, PHB1, OGFOD3, POLR1B, EPS15L1, PRELID3A, MRPL12, XPO5, WDR73, DDB1, COPE, TRAPPC6A, CDNF, MLXIP, TMEM167A, RING1, VMA22, CEACAM1, BZW2,
STT3B, DOHH, RBMX, SLC25A1, TRNT1, RHEBL1, SLC1A5, NUDCD1, MC1R, NDUFB5, PCED1A, POGLUT2, SOD2, GEMIN6, PHB2, LRRC59, CENPO, SURF6, FUNDC2, IARS1, UTP14A, RSL1D1, SERP1, COA7, ST3GAL1,
ZNHIT6, GID4, DNAJC16, SELENOW, NUP214, SMYD2, NKIRAS1, RPL10A, PYROXD1, DPH3, TOPORS, MANBA, ADNP, MRPL47, EIF2B1, POLR3H, SLC16A1, ZDHHC4, TCOF1, UBE2Q2, COQ8A, PCSK9, SH3GL1, OSTF1, MIR219A1,
HACD3, GART, RPS6KB1, SLC25A19, LEMD2, NOP58, BID, HMGXB3, NTHL1, GTPBP6, TUT1, UBE3A, TELO2, CLPX, CD320, BTF3, MMUT, SFT2D2, MYBBP1A, RPLP2, NFIX, ITGB2, CCDC57, NOC4L, TRAP1,
IGBP1, COX10, NDC1, LRRC8A, RCCD1, HARS2, BIRC6, ACY1, TMEM203, DBP, URB1, TXNL4A, PCBP1, TSHZ1, SLC25A22, VAPA, NMNAT3, ITFG2, RTEL1, IPPK, DUS4L, EWSR1, SS18, SLC33A1, DHX37,
QTRT1, IMP4, PYCR2, CCDC22, LAMP2, G3BP1, PARP2, CIAO2A, GAA, PCK2, SNORA61, CC2D1B, PITPNB, SNHG7, ARFRP1, PRAF2, POLR1A, ABCB8, WDFY4, PTOV1, CCT2, STX12, ABCB7, CLPTM1L, NUDC,
EIF2A, CYB561D2, DDX21, DOK4, TIMM9, EXTL2, ENDOV, TMED2, NDUFB4, MRTO4, DDX10, CDCA8, GMFB, ZNRD2, ARPC3, ATP5MK, BANF1, PRKAG2, ATP8B3, PHF7, EIF2AK1, NUP54, ZDHHC16, RBM10, APEX2,
KLHL42, PIGL, IRF9, ALG8, RAMAC, DAXX, TRUB1, BCKDHA, ATF4, TGIF1, IMP3, PIM2, DNAJC27, CFAP57, DAZAP1, PPA1, TOP2A, GLRX5, SLC39A13, BTG3, KIF20B, NR6A1, BAG6, HSD17B8, RPL28,
TRMT10A, RNPS1, QTRT2, RIBC1, RPS9, LYRM9, SNAI1, INO80E, SSR4, IRAK1BP1, RPS27A, NOL12, DDX49, SIRAL1, RSL24D1, USP36, PEX6, EBNA1BP2, ZDHHC12, RPP14, SWSAP1, ZMPSTE24, R3HCC1, ERAP1, PSMB4,
GTF2F2, POLR1F, LRTOMT, SNORD15A, TMEM125, NKTR, ATRAID, EPRS1, MRPL36, RPRD2, NTN3, RPF1, CPXM1, EMG1, RPS26, POLDIP2, AURKB, MAPK8, ANKRA2, SOAT2, AP1M1, PTRHD1, GNL3L, TLE6, RCC1,
GDPGP1, MFSD12, RPS18, PKM, NDUFA8, POLR1G, SERBP1, NME1, GUSB, VPS52, EIF4G1, NXT2, UBE3D, UBASH3A, RBM19, TBC1D7, ZC3H10, ATP5MC2, TMED7, PDK3, APRT, ZFP64, RRP1, PUS7, YBX1,
SEMA6B, MANF, GDI2, SRP72, DDX39A, CDK11B, CHCHD5, NR0B2, CCT4, MRPS31, WDR83, CPSF1, DPM2, COA4, SCO2, SLC35E4, RAD50, TEFM, TMEM217, COMTD1, SNORD52, ABCF1, XRCC5, ELOVL1, ARF1,
DHX33, RPS3, CIB1, C1QBP, PAICS, ATP7A, MRE11, NEK6, TICAM1, ZRSR2, LAS1L, CD274, HORMAD2, AP3D1, ATAD1, TSC2, PRPF3, AFG2B, RPS6KA2, MRPS10, ANKMY2, PFN4, ACAT1, DDX31, APBB3,
PMM2, CNST, NIP7, GET3, STAG2, KDM5D, SIRAL2, MRPL2, METTL25B, MDN1, NAPA, MLLT1, TOMM70, TBL3, FASTKD4, RPL4, NOL6, WDFY1, ACOT2, MTHFD1L, SH3BP5L, UTY, RPL5, TEX22, NFX1,
PIP5K1C, CBY1, CCT6A, DPH5, NAA25, UBQLN4, THADA, PPAN, VAPB, KCTD9, REXO2, HEATR3, DDX23, KCNQ1OT1, ECSIT, PARVG, HNRNPH1, PQBP1, CTPS1, CCT8, ATF6B, NINJ1, UBAC2, PCSK4, ALKBH1,
NUDT3, THTPA, CTU1, FLCN, RAB3GAP2, EXOSC5, SNORD12, ZSWIM8, LGALS9, DNAJA3, PLA2G6, EIF5B, GFM2, GOLIM4, TPR, PARP11, DIMT1, GPATCH4, PPP5C, RPS2, NDUFS1, NONO, FASTKD5, PRDM15, PGK1,
NDOR1, CLEC10A, THOC1, UTP11, SNRPD1, IRAK4, ISY1, TENT2, MAT2A, PTCD2, PFDN2, POC5, SF3A2, NTMT1, RBM34, SCYL3, DBT, NFKBIL1, CCND2, ADCK1, PFAS, HARS1, OTULIN, UBP1, SLC33A2,
DUS3L, TASP1, HNRNPUL2, ASB15, ALG1, PNPLA7, FAM32A, AQP11, BYSL, SENP5, PHF8, SHROOM1, NPAT, CDPF1, MTTP, PELP1, DUSP12, RPL41, VWA8, METAP1, C2CD2L, DBI, CD68, MIMS1, AEN,
MT1A, ZGPAT, SLC26A6, HSD17B12, C1RL, ADCK5, YJU2, TTC27, NOB1, NPM3, MYL12A, ASB13, RAD23B, RNMT, HDAC8, RPL38, ZC3HAV1L, ARF6, SNORD99, ARMC1, PTBP1, EIF1AD, NUDT6, FBXL5, SET,
RPS10, DDX55, OXNAD1, AKT1S1, DCAF4, PPT2, PPP2R2A, VPS11, LIG3, PRDX5, CWF19L2, DHRS13, GPT2, SNAPC4, SLC25A37, SENP3, XPNPEP3, CABYR, HNRNPR, MEPCE, MAGT1, AGTR1, FAM228B, ACVR2B, RPP40,
RIPK3, LSM7, ADI1, METTL2A, PFKM, OSM, KXD1, MKNK1, NDUFAF4, GYS1, KDM4B, WIPI2, CNPY3, NCOA4, COPS8, PRDX4, YTHDF1, ERGIC1, METTL5, ZCCHC9, ZNRF3, MCPH1, SLC16A13, IKBKG, METTL23,
PPP1R8, PARK7, PARL, CAGE1, RPL26, GTPBP3, NIT1, AIMP2, BABAM2, ARHGAP1, TUBA1B, LY6G6F, GMPR2, PYCR1, RNF17, SRSF3, NME6, RPF2, RHEB, GTF2H3, CD48, SUSD1, PSMC5, TANGO6, SLC25A33,
ERCC6, FAM120C, DDX41, MRPL30, DCAF11, HNRNPM, PPIB, SRFBP1, PET117, CDK7, USP16, L3MBTL2, XRN2, FAM3A, AP3M1, EIF5A, HUWE1, TTC9C, RPP38, MORN5, GPS2, ELMOD3, FRAT2, LZTFL1, SSBP1,
PPP2R1A, BCAP29, POU2F1, PSMA5, TMEM167B, HGH1, MIPOL1, PECR, SNX20, DRG2, CTU2, SBDS, TAGLN2, NDUFA5, SNORA17A, ANKRD12, NOP16, SAYSD1, POM121, DDX24, DDX3X, HIRIP3, CENPQ, SLC22A3, MBLAC2,
OLA1, SGO1, UCK1, ILF3, SNRPC, WDR41, OAF, DYNC2I2, USO1, NHP2, SNORD42B, ADM2, GPN3, VPS26C, GTF3C4, RPS6, GPAM, PPP2R3C, POLR1C, TTC17, FKBP11, HOGA1, ELP6, LAMTOR2, EIF3I,
SNW1, METAP1D, HYLS1, SRPRA, SLC7A5, WDR46, ALDH9A1, ZBTB14, LLPH, SLC25A5, TRIM35, TMEM230, INTS7, TMEM185B, FAHD1, NUP43, TFB1M, KPNA3, BLOC1S6, CLPP, ST8SIA4, HMMR, ERH, RBM14, CHTOP,
FGFBP3, SPSB3, ANAPC10, MED18, PES1, URM1, RETSAT, GNA13, PPARGC1B, CBS, ADH5, GK5, CCDC77, UHRF1, HSPH1, TRPC4AP, YARS1, LUC7L, SHMT2, ELOVL3, GDAP2, RPS8, TMEM220, UTP25, DDX11,
ADAMTS10, PSMG3, KYAT1, FOXK1, IFITM2, SNORA78
